Disease: methylmalonic aciduria and homocystinuria type cblD
Species: Xenopus tropicalis
Database: Alliance of Genome Resources disease annotations
Description: A methylmalonic aciduria that is characterized by combined homocystinuria and methylmalonic aciduria and deficiency of MCM and MS activities.
Identifier: DOID:0050716
Synonyms: cobalamin D deficiency; MAHCD; methylmalonic acidemia and homocystinuria, CblD type; METHYLMALONIC ACIDEMIA, cblH TYPE, formerly; METHYLMALONIC ACIDEMIA WITH HOMOCYSTINURIA CBLD; METHYLMALONIC ACIDURIA, cblH TYPE, formerly
Parent terms: is a Methylmalonic Aciduria and Homocystinuria
Evidence codes: IEA electronic annotation

Associated genes (1):
- mmadhc (metabolism of cobalamin associated D): implicated via orthology, IEA based on MMADHC (Hsa)
